Organism: Mus musculus
Source: Enrichr library Allen Brain Atlas 10x scRNA 2021
Set type: marker genes of a cell type
Resource: https://portal.brain-map.org/

Up-regulated or higher (446):
Kcna4, Preb, Ankrd13c, Ndufv2, Slc20a2, Gpat3, Psme3, Kpna4, R3hcc1l, Sec63, Ift74, Arhgef28, Spindoc, Shoc2, Cep83, Cep85, Tsr2, Dad1, Tbc1d22b, Gorasp2, Usp2, Spata6l, Yy1, Xrn1, Hipk3,
Hectd2, Fosl2, Rnf138, Rc3h1, Ppp6r2, Cisd2, Txlna, Mink1, Hsf2, Myef2, Zc3h12b, Tasp1, Sdccag8, Gm19531, Dcaf12l1, Acvr1, Fam110b, Inafm2, Zfp664, Sft2d1, Gpr45, Ube2q1, Snx7, Jtb, Slc72a1,
Ankhd1, Uba2, Med24, Rhot1, Sgms1, Snrpg, Exoc3, Lims1, Thoc2l, Pole4, Ccnl2, Naa15, Trmt1l, Tia1, Atxn7, Sptlc1, Capn7, Reps1, Ptpro, Eea1, Serp1, Mlec, Gm10754, Ubtf, Cdk13,
Rbm22, Secisbp2, Gpt2, Rin1, Ing2, Usp31, Tfpt, Cep85l, Rnf34, Sipa1l3, Vldlr, Gpr85, Junb, Ss18l1, Crem, Cspp1, Gm30054, Gpr27, Doc2b, Psmd14, Lyset, Dag1, Uba6, Pnpla7, Dmtf1,
Glrx3, Eif2b3, Slc35d1, Cand1, Dcun1d5, Dvl1, Cbl, Tspoap1, Mbd2, Sin3b, Ccnl1, Tmem135, Crebzf, Mrps9, Ankrd52, Gak, Strap, Kifbp, Strn, Mtln, Tfdp2, Nr4a3, Abl2, Trir, Vcpip1,
Vma21, Tfrc, Mir124a-1hg, Gmcl1, Commd7, U2surp, Smarca4, Ttc8, Ccdc6, Brd9, Abhd17b, Sfmbt1, Pcsk1, Akap13, Cwc22, Syngap1, Ranbp2, Dusp6, Lclat1, Pcm1, Ap1g1, Yod1, Rybp, Slk, Rnf168,
Anapc5, Pak6, Brd3os, Nhlrc2, Aqr, Ccdc93, Bicra, Ccdc112, Kcnc3, Poldip3, Spry2, Ccnt1, Mindy3, Dnlz, Rundc3b, Noazfp, Mnat1, Rhoq, Cdc40, Fgd4, Wapl, Csnk1d, Swt1, Klf16, Chd1,
Yipf1, Sf1, Ubr1, Ncbp1, Ssr2, Parp8, Sfswap, Rbmx, Pla2g12a, G630016G05Rik, Rtf2, Nup214, Slmap, Ppp6c, Taf13, Dusp11, Sertm1, Zfp207, Tamalin, Etf1, Spopl, Ddost, Garem1, Zfp704, Ggnbp1,
Jak2, Mia3, Srsf10, Fem1c, Lman1, Rbbp7, Pabpc1, Vdac3, Pde9a, Armcx3, Nexmif, Rmdn3, Gm15478, Hspa5, Cops8, Mboat2, Zranb3, Acvr1c, Zfp318, Cep78, Siah2, Fryl, Gmeb2, Heca, Afg2a,
Lsm8, Nup35, Usf3, Dnttip1, Rnf128, Fam222b, Snrnp40, Nrdc, Arih2, Yme1l1, Arhgap17, Rap1b, Trp53inp2, Mysm1, Gnptg, Gramd1a, Rnf149, Dnajc17, Lonp1, Bmpr1b, Ifngr2, Nop53, Asxl1, Heatr3, Zfp948,
Icam5, Bud23, Ercc6, Slc4a7, Clk1, Rchy1, Rexo4, Arfip2, Tab2, Cpsf7, Fam220a, Mlxip, Tfcp2, Usp7, GM26573, Myo9b, Med13, U2af2, Fmr1, Wdr37, Zrsr2-ps1, Acd, Bzw2, Dcaf10, Rab8b,
Med14, Frmpd3, Pgrmc2, Tox4, D630045J12Rik, Bmal1, Ric1, Zswim5, Ubr7, Gm48166, Rpl31, Bcl7b, Tcerg1, Aebp2, Pdcd7, Ppp4r4, Dnal1, Xbp1, Eml4, Ruvbl1, Gm19710, Ints6, Pcbp1, Dalrd3, Ppil2,
Slitrk4, Ndufaf8, Galc, Arel1, Rab3gap1, Vps26b, Akap8l, Ipo11, Fbxw5, Rsl1d1, Immp2l, Cnot12, Parp6, Srsf9, Cfap36, Rbm28, Pcdh8, GM26733, Hpf1, Paqr9, Ythdc1, Sh3bp5, Sik2, Sec24c, Kpnb1,
Prdm11, Skap2, Itga4, Elavl1, Lmo7, Ccdc186, Hook1, Zcchc14, Ccl25, Setd2, Elp1, Noc2l, Marchf3, Cdc27, Rraga, Spcs3, Cyfip1, Rcc2, Nr6a1, Nipa2, Supt6, Puf60, Zfp1, Thap12, Ddx42,
Pdcd6, Crtc1, Rpusd1, Cfap298, Ssb, Sec11c, Fam13c, Bcr, AI314180, Stard7, Usp28, Zfat, Stx6, Fnbp4, Smim15, Dcun1d4, Rlim, Odf2, Fech, Brd2, Elovl4, Ndfip1, Ankrd28, Ssr4, Cdc73,
Prkrip1, Ankrd10, Dop1a, Tmem201, Cggbp1, Zbtb11, Ascc3, Chd8, Dnajc10, Zc4h2, Spcs1, Frmd6, Mapkbp1, Zng1, Tpd52l1, Rasa1, Itga8, Elp5, Ptp4a1, Aatf, Edem3, Smarca1, Pgam5, Tlcd2, Irs2,
Ckap5, Prrc2a, Thumpd1, Cbfa2t2, Spata2l, Arf2, Rab39b, Exosc10, Ar, Cap1, Elf2, Zfp655, Gprasp1, Map3k2, Ythdf3, Nrf1, Gm45441, Khsrp, Susd6, Fer, Cacul1, Kdm4a, Sos1, Mblac2, Rnf111,
Rab1b, Zdbf2, Fcor, Tmed4, Lemd3, Prkaa1, Plpp6, Rmnd5a, Kbtbd4, Cdkal1, Memo1, Hcfc1, Foxj3, Cdk8, Zfp335os, Nol6, Cop1, Cep20, Tapt1, Hnrnpll, Gm9885

Down-regulated or lower (10):
Cacng2, Cdc26, Chchd10, Chrm3, Cit, Dpp10, Dscam, Frmd5, Mef2c, Ncald

Set: Mouse 282 CA1
